positive regulation of interleukin-23 production
Bos taurus, Gene Ontology annotations

Any process that activates or increases the frequency, rate, or extent of interleukin-23 production.

Identifier: GO:0032747
Synonyms: positive regulation of IL-23 production; up regulation of interleukin-23 production; up-regulation of interleukin-23 production; upregulation of interleukin-23 production
Parent terms: is a positive regulation of cytokine production; is a regulation of interleukin-23 production
Regulates: positively regulates interleukin-23 production
Aspect: biological process
Evidence codes: IEA electronic annotation

Genes annotated directly: involved in, IEA (4):
- CSF2 (colony stimulating factor 2)
- PLCG2 (phospholipase C gamma 2)
- IL17A (interleukin 17A)
- IFNG (interferon gamma)
